decreased rate of protein localization to actomyosin contractile ring
Schizosaccharomyces pombe, PomBase single-locus phenotype annotations

A cell phenotype observed in the vegetative growth phase of the life cycle in which the rate, or speed, localization of a protein to the actomyosin contractile ring is decreased.

Identifier: FYPO:0005022
Synonyms: decreased rate of protein localisation to actomyosin contractile ring; decreased rate of protein localization to actomyosin contractile ring during vegetative growth; decreased rate of protein localization to actomyosin contractile ring involved in mitotic cytokinesis; decreased rate of protein localization to cytokinetic contractile ring; decreased rate of protein localization to mitotic contractile ring; reduced rate of protein localization to actomyosin contractile ring
Parent terms: is a abnormal protein localization to actomyosin contractile ring

Genes whose perturbation gives this phenotype (2):
- cdc12 (cytokinetic formin Cdc12): cdc12delta503 (partial_amino_acid_deletion, Not assayed or wild type, microscopy) PMID:30709916
- rng2 (IQ motif containing GTPase activating protein): rng2-CHDdelta (partial_amino_acid_deletion, Not assayed or wild type, microscopy) PMID:38041816
